H-1 parvovirus: curated Gene Ontology annotations
Source: UniProt-GOA
Evidence codes: ISS sequence or structural similarity

ATP hydrolysis activity (molecular function, GO:0016887)
- NS1 (Initiator protein NS1): enables, ISS

host cell nucleus (cellular component, GO:0042025)
- NS1: located in, ISS
